GO term: isoleucyl-tRNA aminoacylation
Species: Escherichia coli K-12
Database: Gene Ontology annotations
Description: The process of coupling isoleucine to isoleucyl-tRNA, catalyzed by isoleucyl-tRNA synthetase. The isoleucyl-tRNA synthetase is a class-I synthetase. The activated amino acid is transferred to the 2'-OH group of a isoleucine-accetping tRNA. The 2'-O-aminoacyl-tRNA will ultimately migrate to the 3' position via transesterification.
Identifier: GO:0006428
Parent terms: is a tRNA aminoacylation for protein translation
Aspect: biological process
Evidence codes: IBA biological aspect of ancestor; IDA direct assay; IEA electronic annotation

Genes annotated directly (1):
- ileS (isoleucine--tRNA ligase): acts upstream of or within, IDA PMID:764868 | involved in, IEA; IBA
